# ADCY1

Organism: Homo sapiens
Source: Harmonizome dataset Pathway Commons Protein-Protein Interactions
Set type: interacting protein
Association: protein-protein associations from low-throughput or high-throughput protein-protein interaction data
Measurement: association by data aggregation

adenylate cyclase 1 (brain). This gene encodes a member of the of adenylate cyclase gene family that is primarily expressed in the brain. This protein is regulated by calcium/calmodulin concentration and may be involved in brain development. Alternate splicing results in multiple transcript variants. [provided by RefSeq, Aug 2013] (NCBI Entrez Gene Database, 107)

Genes (26):
- ADCY2 (adenylate cyclase 2)
- AKAP5 (A-kinase anchoring protein 5)
- EDN1 (endothelin 1)
- EDNRA (endothelin receptor type A)
- GNAI1 (G protein subunit alpha i1)
- GNAI2 (G protein subunit alpha i2)
- GNAI3 (G protein subunit alpha i3)
- GNAL (G protein subunit alpha L)
- GNAO1 (G protein subunit alpha o1)
- GNAS (GNAS complex locus)
- GNAZ (G protein subunit alpha z)
- HCN1 (hyperpolarization activated cyclic nucleotide gated potassium channel 1)
- HCN2 (hyperpolarization activated cyclic nucleotide gated potassium and sodium channel 2)
- HCN3 (hyperpolarization activated cyclic nucleotide gated potassium channel 3)
- HCN4 (hyperpolarization activated cyclic nucleotide gated potassium channel 4)
- IQGAP1 (IQ motif containing GTPase activating protein 1)
- PRKACA (protein kinase cAMP-activated catalytic subunit alpha)
- PRKACB (protein kinase cAMP-activated catalytic subunit beta)
- PRKACG (protein kinase cAMP-activated catalytic subunit gamma)
- PRKAR1A (protein kinase cAMP-dependent type I regulatory subunit alpha)
- PRKAR1B (protein kinase cAMP-dependent type I regulatory subunit beta)
- PRKAR2A (protein kinase cAMP-dependent type II regulatory subunit alpha)
- PRKAR2B (protein kinase cAMP-dependent type II regulatory subunit beta)
- PRKCE (protein kinase C epsilon)
- RAPGEF3 (Rap guanine nucleotide exchange factor 3)
- RAPGEF4 (Rap guanine nucleotide exchange factor 4)

Link: http://www.ncbi.nlm.nih.gov/gene/107
